# TRAIL binding

Organism: Homo sapiens
Source: Gene Ontology annotations
Aspect: molecular function
Evidence codes: IEA electronic annotation; NAS non-traceable author statement

Binding to TRAIL (TNF-related apoptosis inducing ligand), a member of the tumor necrosis factor ligand family that rapidly induces apoptosis in a variety of transformed cell lines.

Genes annotated directly (5):
- TNFRSF10A (TNF receptor superfamily member 10a): enables, NAS PMID:9373179; IEA
- TNFRSF10B (TNF receptor superfamily member 10b): enables, NAS PMID:9373179; IEA
- TNFRSF10C (TNF receptor superfamily member 10c): enables, IEA
- TNFRSF10D (TNF receptor superfamily member 10d): enables, IEA
- TNFSF10 (TNF superfamily member 10): enables, IEA

Identifier: GO:0045569
Synonyms: Apo-2L binding
Parent terms: is a protein binding
